phosphatidylinositol-35-bisphosphate binding
Homo sapiens, miEAA, miRPathDB GO Molecular function mature

microRNAs (5):
hsa-miR-103b, hsa-miR-1276, hsa-miR-19b-3p, hsa-miR-503-5p, hsa-miR-6730-3p
